NAD+ metabolic process
Saccharomyces cerevisiae S288C, Gene Ontology annotations

The chemical reactions and pathways involving nicotinamide adenine dinucleotide (NAD+), a coenzyme that interconverts with its reduced form, NADH, in many redox and catabolic reactions.

Identifier: GO:0019674
Synonyms: NAD (oxidized) metabolic process; NAD (oxidized) metabolism; NAD metabolic process; NAD metabolism; nicotinamide adenine dinucleotide metabolic process; nicotinamide adenine dinucleotide metabolism
Parent terms: is a purine nucleotide metabolic process; is a nicotinamide nucleotide metabolic process
Child terms with annotated genes: glycerol-3-phosphate shuttle (1); NADP+ biosynthetic process (3); NAD+ biosynthetic process (17); NAD+ catabolic process (2); malate-aspartate shuttle (3)
Aspect: biological process
Evidence codes: IDA direct assay; IEA electronic annotation

Genes annotated directly (4):
- YEF1 (NADH/NAD(+) kinase): involved in, IEA
- UTR1 (NADH/NAD(+) kinase): involved in, IEA
- POS5 (NADH kinase): involved in, IEA
- BNA4 (kynurenine 3-monooxygenase): involved in, IDA PMID:23575632

Further genes annotated to more specific terms (22):
- AGC1 (citrin)
- BNA1 (3-hydroxyanthranilate 3,4-dioxygenase)
- BNA2 (dioxygenase BNA2)
- BNA3 (kynurenine--oxoglutarate transaminase)
- BNA5 (kynureninase)
- BNA6 (nicotinate-nucleotide diphosphorylase (carboxylating))
- BNA7 (arylformamidase)
- GUT2 (glycerol-3-phosphate dehydrogenase)
- NMA1 (nicotinamide-nucleotide adenylyltransferase NMA1)
- NMA2 (nicotinamide-nucleotide adenylyltransferase NMA2)
- NPT1 (nicotinate phosphoribosyltransferase)
- NPY1 (NAD(+) diphosphatase)
- NRK1 (ribosylnicotinamide kinase)
- ODC1 (mitochondrial 2-oxodicarboxylate carrier)
- ODC2 (mitochondrial 2-oxodicarboxylate carrier)
- PNC1 (nicotinamidase)
- PNP1 (purine-nucleoside phosphorylase)
- POF1 (nicotinamide-nucleotide adenylyltransferase)
- QNS1 (glutamine-dependent NAD(+) synthetase)
- SIR2 (NAD-dependent histone deacetylase SIR2)
- SMN1 (Smn1p)
- URH1 (trifunctional uridine nucleosidase/nicotinamide riboside hydrolase/nicotinic acid riboside hydrolase)
